# regulation of calcium ion transport

Organism: Arabidopsis thaliana
Source: Gene Ontology annotations
Aspect: biological process
Evidence codes: IGI genetic interaction; IMP mutant phenotype

Any process that modulates the frequency, rate or extent of the directed movement of calcium ions into, out of or within a cell, or between cells, by means of some agent such as a transporter or pore.

Genes annotated directly (2):
- AT1G62045 (ankyrin repeat protein): involved in, IGI with ACD6 PMID:37995686
- AT5G61350 (Protein kinase superfamily protein): acts upstream of or within, IMP PMID:24769480

Further genes annotated to more specific terms (2):
AT4G04340 MIZ1

Identifier: GO:0051924
Synonyms: regulation of calcium transport
Parent terms: is a regulation of metal ion transport
Regulates: regulates calcium ion transport
Child terms with annotated genes: negative regulation of calcium ion transport (1); regulation of calcium ion import (1); regulation of calcium ion transmembrane transport (1)
